# negative regulation of anion transmembrane transport

Organism: Rattus norvegicus
Source: Gene Ontology annotations
Aspect: biological process
Evidence codes: IDA direct assay

Any process that stops, prevents or reduces the frequency, rate or extent of anion transmembrane transport.

Genes annotated directly (1):
- Hk1 (hexokinase 1): involved in, IDA PMID:14561215

Further genes annotated to more specific terms (2):
- Mtor (mechanistic target of rapamycin kinase)
- Trpv1 (transient receptor potential cation channel, subfamily V, member 1)

Identifier: GO:1903960
Synonyms: down regulation of anion transmembrane transport; down-regulation of anion transmembrane transport; downregulation of anion transmembrane transport
Parent terms: is a negative regulation of monoatomic ion transmembrane transport; is a negative regulation of monoatomic anion transport; is a regulation of monoatomic anion transmembrane transport
Regulates: negatively regulates monoatomic anion transmembrane transport
Child terms with annotated genes: negative regulation of iodide transmembrane transport (2)
